Organism: Drosophila melanogaster
Source: Gene Ontology annotations
Aspect: biological process
Evidence codes: IMP mutant phenotype

Genes annotated directly (2):
- Pld (Phospholipase D): involved in, IMP PMID:17156430
- Sec5 (Secretory 5): involved in, IMP PMID:12575951

GO term: positive regulation of Golgi vesicle fusion to target membrane
Any process that activates or increases the frequency, rate or extent of Golgi vesicle fusion to target membrane.
Identifier: GO:0048215
Synonyms: up regulation of Golgi vesicle fusion to target membrane; up-regulation of Golgi vesicle fusion to target membrane; upregulation of Golgi vesicle fusion to target membrane
Parent terms: is a positive regulation of vesicle fusion; is a regulation of Golgi vesicle fusion to target membrane
Regulates: positively regulates Golgi vesicle fusion to target membrane
